Set: GOBP_NEGATIVE_ADAPTATION_OF_SIGNALING_PATHWAY
Species: Homo sapiens
Database: MSigDB 2026.2.Hs, GO biological process
Description: negative adaptation of signaling pathway
Exact source: GO:0022401

Members (24):
- ENTREP1 (endosomal transmembrane epsin interactor 1)
- GRK4 (G protein-coupled receptor kinase 4)
- APELA (apelin receptor early endogenous ligand)
- ADM (adrenomedullin)
- UBQLN2 (ubiquilin 2)
- ARR3 (arrestin 3)
- GRK6 (G protein-coupled receptor kinase 6)
- ARRB2 (arrestin beta 2)
- NECAB2 (N-terminal EF-hand calcium binding protein 2)
- SAG (S-antigen visual arrestin)
- APLNR (apelin receptor)
- GRK7 (G protein-coupled receptor kinase 7)
- APP (amyloid beta precursor protein)
- CALCA (calcitonin related polypeptide alpha)
- GTF2H2 (general transcription factor IIH subunit 2)
- DRD2 (dopamine receptor D2)
- DRD3 (dopamine receptor D3)
- GRM5 (glutamate metabotropic receptor 5)
- GRK2 (G protein-coupled receptor kinase 2)
- ARRB1 (arrestin beta 1)
- GRK3 (G protein-coupled receptor kinase 3)
- GIPR (gastric inhibitory polypeptide receptor)
- GRK1 (G protein-coupled receptor kinase 1)
- APLN (apelin)
